Organism: Homo sapiens
Source: miEAA, miRPathDB GO Biological process mature

microRNAs (6):
- hsa-let-7g-3p
- hsa-miR-218-5p
- hsa-let-7a-2-3p
- hsa-miR-186-5p
- hsa-miR-374c-3p
- hsa-miR-23a-3p

microRNA set: DNA topological change
